# MCN-A-343

Organism: Homo sapiens
Source: DGIdb

Targets (4):
- CHRM1 (cholinergic receptor muscarinic 1): agonist; GuideToPharmacology
- CHRM3 (cholinergic receptor muscarinic 3): agonist; GuideToPharmacology
- CHRM4 (cholinergic receptor muscarinic 4): agonist; GuideToPharmacology
- CHRM5 (cholinergic receptor muscarinic 5): agonist; GuideToPharmacology
